# POU5F1B (POU class 5 homeobox 1B)

Organism: Homo sapiens
Source: ChEA3, ARCHS4 co-expression library
Content: the 300 genes whose expression follows the factor's most closely across public RNA-seq samples

Co-expressed genes (300):
LARP7, POLR3G, SLIRP, ERVMER34-1, HSPE1, HESX1, SNRPF, TERF1, MT-ATP8, PTMA, SLC16A1, USP44, NCALD, MT-CO2, L1TD1, KNOP1, CYCSP35, RPL39L, ZIC5, SNRPG, SNRPD1, JARID2, NDUFB4, TMEM258, CNMD,
NOP10, TMA7, JADE1, VRTN, SEM1, ANKRD18CP, CYP2S1, CKS2, LSM3, SEMA6A, SNURF, TIMM8B, COX6A1, TCF7L1, ATP5ME, ABRACL, MRPS21, SSBP1, ZIC2, ATP5MK, NDUFS5, NSUN5P2, PFDN4, FZD7, CNIH4,
ATP5MF, COXFA4, VASH2, APELA, MGST1, RPS27, PRPF40A, SNRPB2, PET100, POLR2F, HELLS, EIF2S2, PBDC1, CECR2, ESF1, NDUFC2-KCTD14, NDUFA3, NANOG, ZFP42, ZNF281, SNRPE, KLHDC7A, RPL41, ROR1, CDC26,
TRMT112, SEPHS1, MRPS18C, RPS4Y1, DPY30, COA6, PCLAF, SS18L2, DPPA4, CRIPTO, HHLA1, NDUFB1, BOLA3, POLR2I, ADAMTS19, ACYP2, DHFR, COX7C, CRIPTO3, RPP30, EEF1E1, PSIP1, LSM6, CHCHD1, RPL21,
RPL35A, MRPL13, BOLA2B, MRPL20, CDC25A, CKS1B, SARNP, SOX2, NLGN4X, LSM5, GLB1L3, DNAJC19, TXNDC17, RPS14, NDUFA13, COX16, UGP2, TBCA, MRPL33, TCF15, FKBP3, FOXD3, H2AZ1, SNRPD3, CRYGEP,
LIN28A, DDX18, EPHA1, SMIM26, SSB, COX5B, UQCRB, PSMA4, LSMEM2, CRIP3, COX17, SNRPD2, ARL10, UBL5, OR7E12P, PDGFA, ROMO1, UQCR10, HNRNPA3P6, SF3B6, RPS19, SERF2, FAM133B, PSMA2, RAN,
RBPMS2, ATP5MG, MTCO3P13, MALSU1, TOMM7, TRAF4, RPL23A, EXOSC8, GPATCH4, POMP, HIKESHI, GAR1, COX7A2, H4C3, HLA-DPB2, SFRP1, SINHCAF, EPHX3, HMGN3, NDUFA6, OPTC, SNRPC, CTBP2, SON, CENPW,
DEK, PAWR, SERF1B, SLC7A3, TIMM13, TRIM71, COPS9, MRPL50, SUMO2, HAUS1, RBX1, ANAPC11, ELOB, AUTS2, MT-CO3, H3-3A, BEND3, SFRP2, ENY2, RPL34, MRPL51, ATP5IF1, UQCC2, HMGB1, SNRNP25,
SUMO1, UCMA, RPL36A, MRPS14, SUMO2P1, MTA3, UQCRH, TMEM97, MIS18A, NDUFC1, SMPDL3B, DCUN1D3, ABHD12B, GPR85, ZNF738, BCDIN3D, RPS29, MARVELD3, HOMER1, NUCKS1, SRRM1, RND2, COA4, FGFR1, AKIRIN1,
CD24P4, MFHAS1, MRPL32, TPRKB, UQCC5, COX6B1, SET, RPLP1, KCNK15, NDUFAF4, MANF, MND1, TRIML2, RAB13, EIF5B, CIAO2A, RPS23, NDUFA2, NDUFA1, BANF1, NPM1, PGRMC2, ADGRG4, NDUFB3, TATDN1,
RPS26, RPL22L1, RPF2, GLI2, PDAP1, LRAT, FLVCR1, RPL36, TMEM256, HMGB3, ELOC, BEX3, MAGOHB, CCAR1, POU2F1, RPL23, HMGN5, CENPK, HPF1, CRYGFP, GULP1, RAD51AP1, SETD6, TCEAL8, GLIPR1L1,
LRRN1, COX7B, MRPL22, FCF1, NLN, ERH, GTF3C6, NDUFB6, RPL21P17, C13orf42, TIMM10, PPIG, PTRHD1, PPP1R14BP3, KGD4, NR6A1, NDUFA12, RRP15, NIFK, TRA2B, VN1R51P, PRDM14, TSLIG1, MFAP2, SALL4
